Organism: Caenorhabditis elegans
Source: WormEnrichr library Coexpression Predicted GO Biological Process 2018
Set type: genes predicted for the term from their co-expression with genes already linked to it

Genes (122):
aagr-1, acl-12, acox-1.6, aex-4, asp-12, asp-14, asp-5, avr-15, C18B12.4, C26B9.5, C31H5.6, C50F4.8, camt-1, catp-7, ccch-1, cdr-2, ceh-18, clec-52, clec-71, cnnm-2, cpz-2, ctl-2, cup-16, cyp-33C7, cyp-34A5,
cyp-34A9, cyp-37B1, dcar-1, dhhc-2, egrh-1, ets-9, F09G2.1, F13H8.11, F25E2.3, F26A3.4, F35C8.5, F41C3.8, F43C11.7, F47E1.2, F56F10.1, faah-1, fat-1, fat-5, fat-6, fkh-9, flr-1, fshr-1, ftn-1, gba-1, gcp-2.1,
gid-2, glc-1, ipp-5, kin-29, lat-2, lfe-2, lgc-34, lgmn-1, lin-18, math-38, msi-1, nas-5, nas-7, ncr-1, nhr-69, nhr-8, nhx-4, nhx-5, nlp-40, npr-28, npr-5, nuc-1, pah-1, pbo-4, pcp-1,
prk-2, prx-13, ptr-20, ptr-23, R07E3.1, R09F10.1, ras-1, rei-2, rhi-1, rtkn-1, saeg-1, sbp-1, sdz-27, sek-4, sek-6, sesn-1, siah-1, slc-17.6, sma-10, smf-3, smp-2, snf-3, snt-5, spp-1, sqst-2,
srp-6, sulp-7, sulp-8, swt-1, syx-2, tpa-1, tsp-15, ttm-2, ugt-23, upb-1, vhp-1, W02B12.1, Y105C5A.24, Y38F1A.8, Y47G6A.5, Y4C6B.2, Y51A2D.13, Y51B9A.9, Y65B4BR.1, Y73B6BL.37, zipt-2.1, ZK550.6

Gene list: ceramide metabolic process (GO:0006672)
